FLG2 (Homo sapiens): relations recorded in curated interaction databases

FLG2 interacts with ACE2 (BioGRID) [PMID 36057605]; AGO1 (IntAct) [PMID 17932509]; ANXA2 (BioGRID) [PMID 24981860]; ARF5 (BioGRID) [PMID 35844135]; ARG1 (BioGRID) [PMID 24981860]; ARL8B (BioGRID) [PMID 35844135]; ARMC12 (BioGRID) [PMID 30026490]; ATP6AP2 (BioGRID) [PMID 33961781]; BTF3 (BioGRID) [PMID 33644029]; BTRC (BioGRID) [PMID 36199071]; C1QBP (IntAct) [PMID 26184334]; CASP14 (BioGRID) [PMID 24981860]; CCNC (BioGRID) [PMID 33961781]; CCNF (BioGRID) [PMID 33729478]; CD274 (BioGRID) [PMID 32941674]; CDC73 (BioGRID) [PMID 27462432]; CDK1 (IntAct/BioGRID) [PMID 29128334]; CDK2 (BioGRID) [PMID 21319273]; CFTR (IntAct/BioGRID) [PMID 26618866, 31324722, 36012204]; CHD3 (BioGRID) [PMID 28977666]; CHD4 (BioGRID) [PMID 28977666]; CIC (BioGRID) [PMID 29844126]; COPS5 (IntAct/BioGRID) [PMID 21145461]; CRB1 (IntAct) [PMID 26184334]; CUL2 (IntAct/BioGRID) [PMID 21145461].
FLG2 interacts with CUL4A (BioGRID) [PMID 32235678]; CYLD (BioGRID) [PMID 27591049]; DCPS (BioGRID) [PMID 29478914]; DCUN1D1 (IntAct/BioGRID) [PMID 21145461]; DDX24 (BioGRID) [PMID 35864588]; DDX39B (BioGRID) [PMID 32989256]; DDX3X (BioGRID) [PMID 34445801]; DDX6 (IntAct) [PMID 26184334]; DHFR2 (BioGRID) [PMID 34079125]; DSC1 (BioGRID) [PMID 24981860]; DSG1 (BioGRID) [PMID 24981860]; DSP (BioGRID) [PMID 24981860]; EFTUD2 (BioGRID) [PMID 28515276]; ESR1 (BioGRID) [PMID 33731348]; ESR2 (IntAct) [PMID 25604459]; EZH2 (BioGRID) [PMID 36517590]; FASTKD3 (BioGRID) [PMID 32877691]; FBP1 (BioGRID) [PMID 32041737]; FBXO6 (BioGRID) [PMID 22268729]; FGFRL1 (BioGRID) [PMID 33961781]; FHIP1A (IntAct) [PMID 34882091]; FHIP1B (IntAct) [PMID 34882091]; FHIP2A (IntAct) [PMID 34882091]; FLG (BioGRID) [PMID 24981860]; FTH1 (BioGRID) [PMID 33961781].
FLG2 interacts with FZR1 (BioGRID) [PMID 33306668]; GABARAPL1 (IntAct) [PMID 20562859]; GABARAPL2 (IntAct) [PMID 20562859]; GMCL1 (BioGRID) [PMID 33961781]; HDLBP (BioGRID) [PMID 36244648]; HNRNPA1 (IntAct/BioGRID) [PMID 25324306, 26184334]; HNRNPA2B1 (IntAct) [PMID 26184334]; HNRNPA3 (IntAct) [PMID 26184334]; HRNR (BioGRID) [PMID 24981860]; HSP90AA1 (BioGRID) [PMID 31273033]; IQCB1 (IntAct/BioGRID) [PMID 21565611]; JAK1 (IntAct/BioGRID) [PMID 25852190]; JUP (BioGRID) [PMID 24981860]; KCNJ2 (BioGRID) [PMID 29549164]; KIF23 (BioGRID) [PMID 31586073]; KLF5 (IntAct/BioGRID) [PMID 35140242]; KPLCE (BioGRID) [PMID 24981860]; KPRP (BioGRID) [PMID 24981860]; KRT17 (BioGRID) [PMID 29859926]; LARP7 (BioGRID) [PMID 26725010]; LRRK2 (IntAct) [PMID 31046837]; MAD2L1 (IntAct/BioGRID) [PMID 26496610]; MAGEA3 (BioGRID) [PMID 31267705]; MAP1LC3A (IntAct) [PMID 20562859]; MAP1LC3B (IntAct) [PMID 20562859].
FLG2 interacts with MAPT (IntAct) [PMID 26402096, 35063084]; METTL14 (IntAct/BioGRID) [PMID 29507755]; METTL3 (IntAct/BioGRID) [PMID 29507755]; MYCN (BioGRID) [PMID 35013218]; NCAPD3 (IntAct) [PMID 29028794]; NEK2 (BioGRID) [PMID 29863498]; NLRP7 (BioGRID) [PMID 33838681]; NUPR1 (BioGRID) [PMID 32780723]; PARP1 (BioGRID) [PMID 35013556]; PI4KAP1 (BioGRID) [PMID 33961781]; PINK1 (BioGRID) [PMID 31300519]; PKP1 (BioGRID) [PMID 24981860]; PRKN (BioGRID) [PMID 32929329]; PRPF8 (BioGRID) [PMID 28515276]; PRSS16 (BioGRID) [PMID 33961781]; PTDSS1 (BioGRID) [PMID 33961781]; RAF1 (BioGRID) [PMID 36244648]; RNF8 (BioGRID) [PMID 35831895]; RPL29 (IntAct) [PMID 26184334]; RPS19BP1 (BioGRID) [PMID 33961781]; RPS3 (IntAct) [PMID 26184334]; RPS4X (IntAct) [PMID 26184334]; RPS8 (IntAct) [PMID 26184334]; RYBP (IntAct) [PMID 34316702]; SERPINB12 (BioGRID) [PMID 24981860].
FLG2 interacts with SH2D3A (BioGRID) [PMID 33961781]; SOAT1 (IntAct/BioGRID) [PMID 29128334]; STAG1 (BioGRID) [PMID 31010829]; STX17 (BioGRID) [PMID 33961781]; TBC1D22B (BioGRID) [PMID 33961781]; TCF3 (BioGRID) [PMID 22354994]; TGM3 (BioGRID) [PMID 24981860]; TNIP1 (BioGRID) [PMID 36898370]; TRIM67 (BioGRID) [PMID 36215168]; UCHL1 (BioGRID) [PMID 32120844]; UFL1 (BioGRID) [PMID 32807901]; USP7 (BioGRID) [PMID 36243803]; VDAC1 (IntAct/BioGRID) [PMID 29128334]; VIRMA (BioGRID) [PMID 29507755]; WAPL (BioGRID) [PMID 31010829]; WEE2-AS1 (BioGRID) [PMID 36123327]; WTAP (IntAct/BioGRID) [PMID 29507755]; YAP1 (BioGRID) [PMID 25796446]; YWHAE (IntAct) [PMID 26184334]; ZRANB1 (BioGRID) [PMID 35944360]; ZUP1 (BioGRID) [PMID 29563501].